Transcription factor: TIGD6 (tigger transposable element derived 6)
Species: Homo sapiens
Database: ChEA3 tissue library, pancreas
Content: genes co-expressed with the factor in samples of this tissue

Co-expressed genes (300):
GNPDA2, TSNAX, BBS12, ARL14EP, ARMCX5, ATP6V1E1, TMEM38B, ELAC1, THUMPD3, RNF13, PRMT9, AIMP1, ANXA7, COQ10B, CFAP36, ASNSD1, UFSP2, PLEKHF2, ARL6, HMGCLL1, FUNDC2, AMZ2P1, CLGN, ING3, NKIRAS1,
ZNF709, UNC50, HELQ, TMEM242, C9orf72, PUS3, SELENOT, UTP23, OCIAD1, LYRM2, NDUFA5, THAP5, TRAPPC13, RXYLT1, NAP1L5, NANP, PRPF18, BLOC1S2, CCDC25, EMC3, RNF180, SEC11C, RAB39B, DHX29, PEX2,
EID1, SELENOF, SLC35G2, BEX5, HNRNPH2, WDR20, GHITM, IER3IP1, RWDD2A, SBDS, ALG5, FAM204A, TATDN3, SLC25A12, C2orf69, BCAP29, TMCO1, ZNF596, RBM18, LZTFL1, MOB4, RNF6, SLC25A14, ZNF25, PRELID3B,
IFT57, RCHY1, SCG5, NAP1L2, INTS12, GPRASP2, NGDN, POLR1F, SRRD, TRAM1L1, SLC71A1, VMA12, COMMD8, SEC22C, CNRIP1, REEP5, KICS2, ZNF181, SGCE, ALKBH3, PIGK, RAB2A, APTX, TSR2, ABHD10,
SLU7, SLC35B1, ATP6V1G1, RSL24D1, BCAS2, RFK, DCTN6, SDF2, C1D, TYW2, TVP23B, CHMP2B, TMEM196, ATAD1, AKAIN1, ALG2, TTC32, CNOT7, SKP1, SETMAR, ZFAND1, SERGEF, GPRASP3, SDHAF4, MRPL50,
MORN2, TMEM9B, SLC25A26, SAYSD1, KCTD18, SKIC8, TMEM167B, BNIP1, BAG5, CTSL, EAPP, CCNH, TRMT6, ZNF639, MMADHC, PRXL2C, BEX1, TMX4, NSUN3, SLC25A17, CDC37L1, MRPS28, MID2, ZNF32, ZNF510,
PDCL, FBXO33, ABHD5, RABGEF1, FYTTD1, FNIP1, AKTIP, MPC1, ARL1, ZCCHC18, ZBTB6, MKKS, ZNF658B, PITHD1, MAGEH1, NAA20, PET117, TYW3, COX7A2L, MOAP1, ZNF559, POLR2K, ZNF502, CETN2, TBK1,
RAB18, RBM11, CGRRF1, NR1D2, FBXO36, CYLD, RGS22, BLTP3B, CDS2, PYURF, PEX7, UBE2W, ZNF277, CEP15, BTD, MSANTD4, DYNLT3, BEX2, CNBP, RDH14, CIPC, BORCS7, WDR5B, ACP1, THAP9,
SLC25A32, PIGC, TRMO, ATP6V1H, GTF2B, ENSA, SLC25A51, RP11-111K18.1, METTL14, ZHX1, ATG4A, NOAZFP, IFT88, UBE2B, UQCRB, ZNF14, NUDT12, PPP6C, SLC25A46, ZNG1B, IFT46, PCMT1, RGS17, VAMP4, TMEM128,
ORMDL1, SRSF8, DYRK3, SNRNP27, SERINC1, STX8, GNG10, UBE2D3, SHLD3, CCDC110, ZNF22, TCEAL2, FBXL5, SAR1B, RRAGB, CAMLG, IFIT5, ZNF24, ZNG1A, KBTBD3, PPP1R2, DTD1, GDAP1, NAP1L3, MEI4,
ABHD13, ZNF583, DYNC2LI1, RPL7, RSBN1, TMEM60, CREM, RPS6, RRAGD, AGA, LSM3, PSMB1, IDH3A, DERL2, ANAPC10, CHCHD7, ASAH2B, NECAP1, SRP19, THOC7, GINM1, EBAG9, HTR1F, TM2D3, LAMTOR3,
PELO, DYNC1I1, TCEAL1, DYNC1LI1, RPL31, GPRASP1, SMIM19, EPC2, ERLEC1, YRDC, ARPP19, FAM171B, ALDH9A1, PPA1, SAMTOR, CCDC28A, PLCXD2, SMU1, MED7, SARAF, VAPA, SOCS5, RP11-113D6.10, OARD1, BEX4
